Actinic cheilitis
Homo sapiens, Enrichr library Rare Diseases GeneRIF Gene Lists

Set type: genes associated with a disease
Resource: https://www.ncbi.nlm.nih.gov/gene/about-generif

Genes (33):
APEX1 FGFR3 MDM2 MSH2 HAT1 MMP9 HLA-E IL10 SDC1 MLH1 RB1 TP63 FLT1 HLA-G ITGA3 STAT3 BRAF HDAC2 CD274 ITGB4 ERCC1 CDKN1A TP53 WNT5A CTNNBIP1
SERPINB5 ITGB1 CD1A HDAC1 LAMC2 SUMO1 PDCD1 KDR
